Organism: Homo sapiens
Source: Alliance of Genome Resources disease annotations
Evidence codes: IAGP association of genotype and phenotype; IDA direct assay; IEA electronic annotation; IEP expression pattern

Associated genes (14):
- IL27 (interleukin 27): marker, IEP PMID:24041428
- C3 (complement C3): marker, IEP PMID:7561187
- FOXP3 (forkhead box P3): marker, IEP PMID:20945034; IEP PMID:28101786
- ZEB1 (zinc finger E-box binding homeobox 1): implicated via orthology, IEA based on Zeb1 (Mmu)
- MMP2 (matrix metallopeptidase 2): marker, IEP PMID:10464559
- IFNL1 (interferon lambda 1): marker, IEP PMID:29990995
- HLA-DQB1 (major histocompatibility complex, class II, DQ beta 1): implicated, IAGP PMID:25729550
- CTLA4 (cytotoxic T-lymphocyte associated protein 4): marker, IEP PMID:20945034
- IL21 (interleukin 21): marker, IEP PMID:28378248
- TNFRSF18 (TNF receptor superfamily member 18): marker, IEP PMID:28101786; IEP PMID:20945034
- HNRNPA1 (heterogeneous nuclear ribonucleoprotein A1): implicated, IDA PMID:11984596
- CXCL8 (C-X-C motif chemokine ligand 8): marker, IEP PMID:26800845
- KLRK1 (killer cell lectin like receptor K1): implicated, IAGP PMID:22170554
- NFKB1 (nuclear factor kappa B subunit 1): implicated, IAGP PMID:22170554

Disease: HTLV-1-associated myelopathy/tropical spastic paraparesis
A viral infectious disease that results in inflammation located in spinal cord, has material basis in human T-cell leukemia virus type 1 (Deltaretrovirus priTlym1), which is transmitted by sexual contact, and transmitted by breast feeding. The infection has symptom spastic weakness of both legs, has symptom muscle stiffness, has symptom sensory disturbance, and has symptom spasms.
Identifier: DOID:321
Synonyms: familial spastic paraparesis, HTLV-1-associated; HAM; HAM/TSP; HTLV-1-associated myelopathy; HTLV-1-associated myelopathy/tropical spastic paraparesis; HTLV-associated myelopathy
Parent terms: is a myelitis; is a Spastic Paraparesis; is a HTLV-I Infections
